nephrotic syndrome type 6
Homo sapiens, Rat Genome Database disease ontology annotations

A familial nephrotic syndrome that has material basis in homozygous mutation in the PTPRO gene on chromosome 12p12.

Identifier: DOID:0080384
Synonyms: NPHS6; PTPRO-RELATED CONDITION
Parent terms: is a autosomal recessive disease; is a familial nephrotic syndrome
Evidence codes: IAGP association of genotype and phenotype

Genes annotated directly (1):
- PTPRO (protein tyrosine phosphatase receptor type O): IAGP from ClinVar; IAGP from OMIM; IAGP from ClinVar PMID:25741868; 1 more
